Organism: Homo sapiens
Source: DSigDB
Evidence: ChEMBL activity

Targets (2):
- ALDH1A1 (aldehyde dehydrogenase 1 family member A1): Potency 14125.4 nM
- GBA1 (glucosylceramidase beta 1): Potency 4466.8 nM

Compound: domiphen bromide
